# HAND1 (heart and neural crest derivatives expressed 1)

Organism: Homo sapiens
Source: ChEA3 tissue library, circulatory
Content: genes co-expressed with the factor in samples of this tissue

Co-expressed genes (300):
PRSS42P, CKM, MYOM1, COX6A2, TCAP, KCNH2, LARP7P4, CH17-472G23.4, PRSS44P, SPHKAP, TNNI3K, TNNI3, C10orf71, TNNC1, RPL7P3, CACNB2, PAIP2B, CKMT2, MTUS2, RPL3L, RP11-693N9.1, HRC, MYL3, C14orf180, RP11-96A1.4,
MYH7, TXLNB, ADCY5, MYL2, B4GALNT3, TBX20, FBXO40, DUSP26, SLC8A1, WNK2, CPT1B, PRSS45P, PIP5K1B, FABP3, RBM20, OBSCN, MYOZ2, MYH7B, MYOM2, ITGA9, SORBS1, TNNT2, NMRK2, ART3, ASB10,
DIPK1C, RP11-30P21.2, RP11-203L2.3, MLIP, CAV3, PTP4A3, HHATL, RBM24, CYP2J2, TATDN2P3, PRSS50, SLC25A4, TACC2, MICAL3, RP11-1081M5.3, LRRC2, HFM1, SORBS2, ADPRHL1, RORC, RP11-56H7.2, LRRC39, ACE2, LMOD2, USP2,
PKP2, MAN1A2P1, CFAP61, PDZD2, SLC27A6, SLC4A3, MYBPC3, KLHL38, PACRG, SPTB, TMOD1, DHRS7C, TPST2P1, CTNNA3, LRRC14B, HMGCS2, LARP4P, CDIN1, ASB11, MYH14, SCN5A, TUBB4BP5, KBTBD13, PGAM2, SLC2A4,
SLC26A9, DES, LRRN1, ADHFE1, QRFPR, DPF3, VXN, SLC5A1, RYR2, HSPB3, RETREG1, DPY19L2, AF121897.4, C10orf62, RP11-257K9.8, DMD, RD3L, ATP1A3, F8, RP11-666A20.3, AKAP19, AC009313.2, LDB3, MROH5, PPP1R9A,
LARGE1, TESC, RPL5P14, PNPLA7, KIF1A, RP11-618N24.1, PPARGC1B, SMIM5, GPR17, SRL, LDHD, SDAD1P4, TPO, RNF207, CTNND2, CASZ1, CSNK1A1P1, CASQ2, MTND1P21, ECM1P2, RP11-588F10.1, AASS, USP13, KLHL31, MEF2A,
ACTN2, CRYM, RP11-507J18.1, NDRG2, RBFOX1, HMGN1P16, OR6U2P, PPP1R3A, KCNQ1, TRIM63, RP11-65E10.1, DPY19L2P1, TRIM54, FN3K, TSPOAP1, SMPX, RP11-93H12.3, POPDC2, RP11-141C7.2, DSCAML1, GALNT17, FXYD1, CBX7, CCDC141, RP4-597J3.1,
FITM2, PRKAA2, SMYD2, RP11-648L3.1, PIK3R1, MB, RPL21P47, KLF15, PER1, GULOP, GPAT3, TRDN, RP11-415I12.2, PRDM16, UNC45B, APOD, NANOGP4, SLC2A3P2, GKAP1, MYZAP, SLC19A2, CDK18, CTD-2183H9.7, STOX2, ABRA,
ROPN1B, RP1-206D15.5, HIF3A, GABRB1, EGF, WI2-1896O14.1, APOBEC2, PDE3A, RP11-83M16.4, IP6K3, RP11-597M17.2, PLCXD3, PARM1, ARHGAP10, PLIN5, PDE4DIP, LRRC10, LRRTM3, CFL1P3, CTB-50L17.14, KLHL24, IGSF9B, RP11-812D23.1, TATDN2P1, LRRC77P,
TRPM7, PLN, NEBL, KCNJ8, BMP7, FHL2, PRODH, KBTBD12, LRRC53, ZNF106, FITM1, ESRRG, PLCB4, ACOT11, RAP1GAP2, UBE2V1P7, GRID1, RP11-748L13.2, ANO5, TMEM164, RP11-174O3.3, IRX4, CERS6, YBX2, PPARGC1A,
COBL, KRT8P24, ATP1A2, EPHX2, RP11-1082L8.1, RP11-19P22.10, MARK3, NPY6RP, ADCY1, TENM2, ASB2, BCO2, FHOD3, AKAP13, UBE2L2, ALPK2, TNNI1, COQ8A, GPD1L, PRELID1P2, GABRA4, JPH2, LCN10, CPEB4, BMPR1AP1,
MAOB, L3MBTL4, CAMK2A, ALDH6A1, VN1R1, ZNF91, SGCA, UBR3, GFRA1, GAS2, EPM2A, PER3, AKAP1, ERBB4, RBPMS2, ABCC5, ST8SIA5, CYP4A27P, MPPED2, RRAGD, RP11-50O21.1, PPM1L, ASB15, RMND5A, VIPR2
